hsa-miR-877
Homo sapiens, Harmonizome dataset TargetScan Predicted Conserved microRNA Targets

microRNA 877. microRNAs (miRNAs) are short (20-24 nt) non-coding RNAs that are involved in post-transcriptional regulation of gene expression in multicellular organisms by affecting both the stability and translation of mRNAs. miRNAs are transcribed by RNA polymerase II as part of capped and polyadenylated primary transcripts (pri-miRNAs) that can be either protein-coding or non-coding. The primary transcript is cleaved by the Drosha ribonuclease III enzyme to produce an approximately 70-nt stem-loop precursor miRNA (pre-miRNA), which is further cleaved by the cytoplasmic Dicer ribonuclease to generate the mature miRNA and antisense miRNA star (miRNA*) products. The mature miRNA is incorporated into a RNA-induced silencing complex (RISC), which recognizes target mRNAs through imperfect base pairing with the miRNA and most commonly results in translational inhibition or destabilization of the target mRNA. The RefSeq represents the predicted microRNA stem-loop. [provided by RefSeq, Sep 2009] (NCBI Entrez Gene Database, 100126314)

Link: http://www.targetscan.org/cgi-bin/targetscan/vert_70/targetscan.cgi?mirg=hsa-miR-877
Set type: microRNA
Association: target gene-microRNA associations predicted using conserved miRNA seed sequences
Measurement: association by computational motif search

Genes (123):
PHF8 PAIP1 ELF1 ZNF174 FOXM1 CCDC34 GON7 ADAMTSL1 COL6A3 TSPAN6 YLPM1 GRIP2 TMED7 SMG5 PALM2AKAP2 LPCAT2 COXFA4 HSD11B1 FXR2 KRAS PHIP RBM25 HAND2 TRIM10 CDC40
NCOR1 TP53INP2 DHTKD1 EPDR1 UTS2 ISX NR4A3 SCN3A PDPN SLCO3A1 FAM167A EID1 ZNF33B PRDM4 HOXB8 AR CAP1 IGF2BP2 YTHDF1 TMPRSS11BNL SHISA6 KATNBL1 SORBS3 SLC16A14 ENC1
GRK2 ENPP1 PRRC2C ETNK1 CEP350 PTPRD DPY19L1 HNRNPC ING3 AOX1 DTWD2 WWC1 E2F5 ZC3H6 NMNAT2 BAZ2B CDKN1B NSD2 ELOA ZMYND10 VPS41 SYT7 ATXN1L ZBTB20 KAT7
ZKSCAN2 PGRMC1 RALBP1 DCX MACROD2 EDA ARHGAP19 YPEL2 TCEANC2 GLRX PCDH19 CNP SLC17A7 CYP46A1 SLC6A9 BACH2 ARFIP2 KDM5C MAP3K13 KLHL18 NEBL CLTC SHB FBXW7 CREBRF
NRK FOXP2 SAMD12 SMARCC1 SHISA9 NIPA1 MTDH DPY19L3 ANKFY1 SYNCRIP UBN2 CUX1 EEF2K USP46 PPM1E ATP1B4 SAP30L CBFA2T3 SNX30 SBNO1 TANC2 AAK1 FOXP4
